Asthma
Homo sapiens, miEAA, KEGG mature

microRNAs (193):
hsa-let-7c-5p, hsa-let-7d-5p, hsa-let-7f-5p, hsa-let-7g-5p, hsa-let-7i-5p, hsa-miR-106a-5p, hsa-miR-122-5p, hsa-miR-1224-5p, hsa-miR-1225-3p, hsa-miR-1236-3p, hsa-miR-1237-3p, hsa-miR-124-5p, hsa-miR-1248, hsa-miR-1249-5p, hsa-miR-1250-3p, hsa-miR-1253, hsa-miR-125b-5p, hsa-miR-1260a, hsa-miR-1260b, hsa-miR-1275, hsa-miR-1277-5p, hsa-miR-128-3p, hsa-miR-1304-5p, hsa-miR-130a-3p, hsa-miR-130b-5p,
hsa-miR-1321, hsa-miR-136-5p, hsa-miR-141-5p, hsa-miR-143-3p, hsa-miR-145-5p, hsa-miR-146a-3p, hsa-miR-146a-5p, hsa-miR-148a-5p, hsa-miR-148b-3p, hsa-miR-149-3p, hsa-miR-153-5p, hsa-miR-155-3p, hsa-miR-155-5p, hsa-miR-17-5p, hsa-miR-187-3p, hsa-miR-188-3p, hsa-miR-190a-3p, hsa-miR-1914-3p, hsa-miR-194-5p, hsa-miR-19a-3p, hsa-miR-203a-3p, hsa-miR-204-5p, hsa-miR-211-5p, hsa-miR-216a-3p, hsa-miR-22-5p,
hsa-miR-224-5p, hsa-miR-24-3p, hsa-miR-26b-5p, hsa-miR-27a-3p, hsa-miR-27b-3p, hsa-miR-301a-5p, hsa-miR-301b-5p, hsa-miR-3127-3p, hsa-miR-3148, hsa-miR-3150b-3p, hsa-miR-3152-3p, hsa-miR-3156-3p, hsa-miR-3184-5p, hsa-miR-3191-5p, hsa-miR-335-3p, hsa-miR-335-5p, hsa-miR-340-5p, hsa-miR-345-5p, hsa-miR-34a-5p, hsa-miR-3662, hsa-miR-3664-5p, hsa-miR-3681-3p, hsa-miR-3915, hsa-miR-3921, hsa-miR-3928-3p,
hsa-miR-3978, hsa-miR-423-5p, hsa-miR-4251, hsa-miR-4263, hsa-miR-4270, hsa-miR-4279, hsa-miR-429, hsa-miR-4301, hsa-miR-4329, hsa-miR-4434, hsa-miR-4441, hsa-miR-4455, hsa-miR-4496, hsa-miR-4499, hsa-miR-4511, hsa-miR-4513, hsa-miR-4516, hsa-miR-452-5p, hsa-miR-4522, hsa-miR-4525, hsa-miR-4531, hsa-miR-454-5p, hsa-miR-4645-5p, hsa-miR-4653-5p, hsa-miR-4665-5p,
hsa-miR-4673, hsa-miR-4685-5p, hsa-miR-4689, hsa-miR-4691-5p, hsa-miR-4716-3p, hsa-miR-4723-5p, hsa-miR-4728-5p, hsa-miR-4739, hsa-miR-4755-5p, hsa-miR-4756-5p, hsa-miR-4768-5p, hsa-miR-4772-3p, hsa-miR-4784, hsa-miR-486-5p, hsa-miR-497-3p, hsa-miR-5006-3p, hsa-miR-5010-5p, hsa-miR-5011-5p, hsa-miR-502-5p, hsa-miR-503-3p, hsa-miR-503-5p, hsa-miR-513b-3p, hsa-miR-5194, hsa-miR-519d-5p, hsa-miR-548c-3p,
hsa-miR-5584-3p, hsa-miR-5681a, hsa-miR-5692a, hsa-miR-5696, hsa-miR-5698, hsa-miR-5703, hsa-miR-574-5p, hsa-miR-576-5p, hsa-miR-579-3p, hsa-miR-589-5p, hsa-miR-604, hsa-miR-6077, hsa-miR-6124, hsa-miR-616-3p, hsa-miR-623, hsa-miR-625-5p, hsa-miR-627-3p, hsa-miR-637, hsa-miR-647, hsa-miR-664b-3p, hsa-miR-6732-5p, hsa-miR-6734-3p, hsa-miR-6734-5p, hsa-miR-6738-5p, hsa-miR-6749-3p,
hsa-miR-6754-5p, hsa-miR-6756-3p, hsa-miR-6758-5p, hsa-miR-6761-5p, hsa-miR-6762-3p, hsa-miR-6770-5p, hsa-miR-6780b-3p, hsa-miR-6785-5p, hsa-miR-6792-3p, hsa-miR-6794-5p, hsa-miR-6797-5p, hsa-miR-6798-3p, hsa-miR-6809-3p, hsa-miR-6818-3p, hsa-miR-6825-5p, hsa-miR-6826-3p, hsa-miR-6832-3p, hsa-miR-6833-3p, hsa-miR-6837-5p, hsa-miR-6842-3p, hsa-miR-6846-3p, hsa-miR-6855-3p, hsa-miR-6856-5p, hsa-miR-6858-5p, hsa-miR-6859-3p,
hsa-miR-6867-5p, hsa-miR-6868-3p, hsa-miR-6870-5p, hsa-miR-6875-3p, hsa-miR-6883-5p, hsa-miR-7106-5p, hsa-miR-7111-5p, hsa-miR-7113-5p, hsa-miR-7160-5p, hsa-miR-766-5p, hsa-miR-7704, hsa-miR-7844-5p, hsa-miR-8063, hsa-miR-873-3p, hsa-miR-888-3p, hsa-miR-9-5p, hsa-miR-9500, hsa-miR-98-5p
